# pericentric heterochromatin

Organism: Gallus gallus
Source: Gene Ontology annotations
Aspect: cellular component
Evidence codes: IBA biological aspect of ancestor; IEA electronic annotation; ISS sequence or structural similarity

Heterochromatin that is located adjacent to the CENP-A rich centromere 'central core' and characterized by methylated H3 histone at lysine 9 (H3K9me2/H3K9me3).

Genes annotated directly (7):
- ATRX (ATRX, chromatin remodeler): is active in, IBA | located in, IEA
- CBX1 (chromobox 1): is active in, IBA; IEA | located in, IEA
- CBX3 (chromobox 3): is active in, IBA
- CBX5 (chromobox 5): is active in, IBA | located in, IEA
- G2E3 (G2/M-phase specific E3 ubiquitin protein ligase): is active in, IEA; ISS
- INCENP (inner centromere protein): located in, ISS
- SUV39H2 (suppressor of variegation 3-9 homolog 2): is active in, ISS; IEA

Genes annotated directly: located in, IEA (13):
BAZ1A, BAZ1B, DNMT1, ESCO2, HELLS, IKZF1, KDM4A, KDM4B, KDM4C, LRWD1, NCAPD3, SMARCA5, ZNF618

Identifier: GO:0005721
Synonyms: centric heterochromatin; centromeric heterochromatin
Parent terms: is a heterochromatin; part of chromosome, centromeric region
